mitochondrion (part 6 of 6)
Mus musculus, Gene Ontology annotations

A semiautonomous, self replicating organelle that occurs in varying numbers, shapes, and sizes in the cytoplasm of virtually all eukaryotic cells. It is notably the site of tissue respiration.

Identifier: GO:0005739
Synonyms: mitochondria
Parent terms: is a intracellular membrane-bounded organelle; part of cytoplasm
Child terms with annotated genes: mitochondrial envelope (895); mitochondrial matrix (446); mitochondrial protein-containing complex (185)
Aspect: cellular component
Evidence codes: EXP inferred from experiment; HDA high-throughput direct assay; IBA biological aspect of ancestor; IC inferred by curator; IDA direct assay; IEA electronic annotation; IMP mutant phenotype; ISA sequence alignment; ISO sequence orthology; ISS sequence or structural similarity; NAS non-traceable author statement; TAS traceable author statement

Genes annotated directly, continued:
- Ndufs1: located in, HDA (part of heart) PMID:14651853; HDA (part of liver) PMID:14651853; HDA (part of brain) PMID:14651853; HDA (part of metanephros) PMID:14651853; 4 more
- Sucla2: is active in, IBA; ISO | located in, HDA (part of heart) PMID:14651853; HDA (part of liver) PMID:14651853; HDA (part of brain) PMID:14651853; HDA (part of metanephros) PMID:14651853; 3 more
- Mrpl16: located in, HDA PMID:18614015; ISS; IEA; ISO
- Guf1: is active in, IBA | located in, HDA PMID:18614015
- Nudt13: located in, HDA PMID:18614015; IDA PMID:28755312; IEA
- Pycr1: located in, HDA (part of liver) PMID:14651853; HDA (part of brain) PMID:14651853; HDA (part of metanephros) PMID:14651853; HDA PMID:18614015; 3 more
- Ung: is active in, IBA | located in, IDA PMID:10871356; HDA (part of liver) PMID:14651853; HDA (part of brain) PMID:14651853; HDA (part of metanephros) PMID:14651853; 3 more
- Slc25a40: is active in, IBA | located in, HDA PMID:18614015
- Armcx2: is active in, IBA | located in, EXP PMID:22569362; IEA
- Gls2: is active in, IBA | located in, HDA PMID:18614015; ISO; ISS; IEA
- Uqcrc1: located in, HDA (part of heart) PMID:14651853; HDA (part of liver) PMID:14651853; HDA (part of brain) PMID:14651853; HDA (part of metanephros) PMID:14651853; 4 more
- Plaat3: located in, IDA PMID:33854238
- Alas1: is active in, IBA | located in, HDA PMID:18614015; IEA; ISO
- Pam16: located in, HDA PMID:18614015; IDA PMID:20719856; ISO
- Ndufa13: located in, IDA PMID:14651853; HDA PMID:18614015; ISS; ISO; 1 more
- Got2: is active in, IDA PMID:4193185; IBA | located in, HDA (part of heart) PMID:14651853; HDA (part of liver) PMID:14651853; HDA (part of brain) PMID:14651853; HDA (part of metanephros) PMID:14651853; 5 more
- Nrdc: located in, HDA PMID:18614015; ISS; IEA; ISO
- Sco2: located in, IDA (part of liver) PMID:19837698; IDA (part of brain) PMID:19837698; IEA; ISO
- Metap1d: is active in, IBA | located in, HDA PMID:18614015; ISS; IEA; ISO
- Coa6 (cytochrome c oxidase assembly factor 6): is active in, IBA | located in, HDA PMID:18614015; IEA; ISO
- Nags: located in, TAS PMID:12049647; HDA PMID:18614015; IEA; ISO
- Mtif3: is active in, IBA | located in, IEA; ISO; ISS PMID:12095986
- Pde2a: located in, IDA PMID:28463107; ISO
- Mpst: is active in, IBA | located in, HDA (part of heart) PMID:14651853; HDA (part of liver) PMID:14651853; HDA (part of brain) PMID:14651853; HDA (part of metanephros) PMID:14651853; 4 more
- Trmu (tRNA 5-methylaminomethyl-2-thiouridylate methyltransferase): is active in, IBA | located in, IDA PMID:14746906; HDA PMID:18614015; IEA; ISO
- Cryab: located in, IDA PMID:18191123
- Nol3: is active in, IBA | located in, IDA PMID:14645204; ISS; IEA; ISO
- Kif5b (kinesin family member 5B): located in, IDA PMID:34048705
- Atic: located in, HDA PMID:18614015
- Mmut: is active in, IBA | located in, HDA (part of liver) PMID:14651853; HDA (part of brain) PMID:14651853; HDA (part of metanephros) PMID:14651853; HDA PMID:18614015; 3 more
- Mipep (mitochondrial intermediate peptidase): located in, HDA (part of liver) PMID:14651853; HDA (part of brain) PMID:14651853; HDA (part of metanephros) PMID:14651853; HDA PMID:18614015; 2 more
- Timm17a: located in, HDA (part of liver) PMID:14651853; HDA (part of brain) PMID:14651853; HDA (part of metanephros) PMID:14651853; HDA PMID:18614015; 2 more
- Mrpl13: located in, HDA PMID:18614015; ISS; IEA; ISO
- Uqcr10: located in, HDA (part of heart) PMID:14651853; HDA (part of liver) PMID:14651853; HDA (part of brain) PMID:14651853; HDA (part of metanephros) PMID:14651853; 3 more
- Lrrc10: located in, IDA PMID:14751244
- Mgst1: is active in, IBA; ISO | located in, HDA (part of heart) PMID:14651853; HDA (part of liver) PMID:14651853; HDA (part of brain) PMID:14651853; HDA (part of metanephros) PMID:14651853; 1 more
- Shmt2: is active in, IBA | located in, HDA (part of heart) PMID:14651853; HDA (part of liver) PMID:14651853; HDA (part of brain) PMID:14651853; HDA (part of metanephros) PMID:14651853; 4 more
- Uqcrb (ubiquinol-cytochrome c reductase binding protein): located in, HDA (part of heart) PMID:14651853; HDA (part of liver) PMID:14651853; HDA (part of brain) PMID:14651853; HDA (part of metanephros) PMID:14651853; 2 more
- Cryzl2: located in, HDA PMID:18614015
- Cox16: located in, HDA PMID:18614015; IEA; ISO
- mt-Ta: located in, TAS PMID:7332926
- Abcf2: located in, HDA PMID:18614015
- Mrpl18: is active in, IBA | located in, HDA PMID:18614015; ISS; IEA; ISO
- Aadat: is active in, IBA | located in, HDA (part of heart) PMID:14651853; HDA (part of liver) PMID:14651853; HDA (part of brain) PMID:14651853; HDA (part of metanephros) PMID:14651853; 2 more
- Sugct: is active in, IBA | located in, HDA PMID:18614015; ISS; IEA; ISO
- Mrpl32 (mitochondrial ribosomal protein L32): located in, HDA PMID:18614015; ISS; IEA; ISO
- Chchd10: located in, IDA PMID:14551195; HDA PMID:18614015; IEA; ISO
- Slc25a24: is active in, IBA | located in, IDA PMID:15054102; HDA PMID:18614015; IDA (part of liver) PMID:23344948; IEA; 1 more
- Mutyh: located in, HDA PMID:18614015; IEA
- Rrm2b: located in, IC PMID:17486094
- Sdhaf4: is active in, IBA | located in, HDA PMID:18614015
- Apex2: located in, EXP PMID:12573260; HDA (part of liver) PMID:14651853; HDA (part of brain) PMID:14651853; HDA (part of metanephros) PMID:14651853; 2 more
- Atp6v1a: located in, HDA (part of heart) PMID:14651853; HDA (part of liver) PMID:14651853; HDA (part of brain) PMID:14651853; HDA (part of metanephros) PMID:14651853
- Mcub: located in, IMP PMID:23900286; ISO
- Mrps22: located in, HDA (part of liver) PMID:14651853; HDA (part of brain) PMID:14651853; HDA (part of metanephros) PMID:14651853; HDA PMID:18614015; 3 more
- Klc3: located in, IMP PMID:22561200; IEA; ISO
- Ncoa4: located in, HDA PMID:18614015
- Rmdn1: is active in, IBA | located in, HDA PMID:18614015
- Acad8: is active in, IBA | located in, HDA PMID:18614015; ISS; IEA; ISO
- Crls1: is active in, IBA; IEA; ISO | located in, HDA PMID:18614015; ISO
- Hspe1 (heat shock protein 1 (chaperonin 10)): is active in, IBA | located in, HDA (part of heart) PMID:14651853; HDA (part of liver) PMID:14651853; HDA (part of brain) PMID:14651853; HDA (part of metanephros) PMID:14651853; 4 more
- Mrps21: located in, HDA (part of heart) PMID:14651853; HDA (part of liver) PMID:14651853; HDA (part of brain) PMID:14651853; HDA (part of metanephros) PMID:14651853; 4 more
- Fdx2: is active in, IBA; ISO | located in, HDA PMID:18614015; NAS PMID:27519411; ISS; IEA; 1 more
- Stoml2: is active in, IBA | located in, HDA (part of heart) PMID:14651853; HDA (part of liver) PMID:14651853; HDA (part of brain) PMID:14651853; HDA (part of metanephros) PMID:14651853; 4 more
- Gm6559: located in, HDA PMID:18614015
- Cox7a2 (cytochrome c oxidase subunit 7A2): located in, HDA (part of heart) PMID:14651853; HDA (part of liver) PMID:14651853; HDA (part of brain) PMID:14651853; HDA (part of metanephros) PMID:14651853; 1 more
- Dnlz: is active in, IBA; IEA; ISO | located in, HDA PMID:18614015; IEA; ISO
- Lipe (lipase E, hormone sensitive type): located in, ISS PMID:15242332
- Sfxn1: located in, IDA PMID:11274051; HDA (part of heart) PMID:14651853; HDA (part of liver) PMID:14651853; HDA (part of brain) PMID:14651853; 4 more
- Cox6a2: located in, HDA (part of heart) PMID:14651853; HDA (part of liver) PMID:14651853; HDA (part of brain) PMID:14651853; HDA (part of metanephros) PMID:14651853; 1 more
- Prodh: is active in, IBA | located in, HDA PMID:18614015; IDA PMID:18775783; ISO
- Mthfd1: located in, HDA (part of liver) PMID:14651853; HDA (part of brain) PMID:14651853; HDA (part of metanephros) PMID:14651853; HDA PMID:18614015
- Kif1b: is active in, ISO | located in, HDA PMID:18614015; IDA PMID:7528108; IEA; ISO; 1 more
- Glud1: is active in, IBA | located in, HDA (part of heart) PMID:14651853; HDA (part of liver) PMID:14651853; HDA (part of brain) PMID:14651853; HDA (part of metanephros) PMID:14651853; 6 more
- Immp2l: located in, HDA PMID:18614015
- Dguok: is active in, IDA PMID:10455141; IBA; IEA; ISO PMID:19221117 | located in, IDA PMID:10455141; HDA (part of liver) PMID:14651853; HDA (part of brain) PMID:14651853; HDA (part of metanephros) PMID:14651853; 2 more
- Slc16a1: located in, HDA PMID:18614015
- Cox5b: located in, IDA PMID:14645204; HDA (part of heart) PMID:14651853; HDA (part of liver) PMID:14651853; HDA (part of brain) PMID:14651853; 4 more
- Cnr1 (cannabinoid receptor 1): is active in, IDA PMID:27826249; IDA PMID:27828947
- Alas2: is active in, IBA | located in, HDA (part of heart) PMID:14651853; HDA (part of liver) PMID:14651853; HDA (part of brain) PMID:14651853; HDA (part of metanephros) PMID:14651853; 5 more
- Mavs: is active in, ISO | located in, HDA PMID:18614015; IDA (part of macrophage; part of fibroblast) PMID:20451243; IDA PMID:23582325; IDA PMID:31390091; 2 more
- Suox: is active in, IBA | located in, HDA (part of heart) PMID:14651853; HDA (part of liver) PMID:14651853; HDA (part of brain) PMID:14651853; HDA (part of metanephros) PMID:14651853; 2 more
- Mrps30 (mitochondrial ribosomal protein S30): located in, HDA PMID:18614015; IEA; ISO
- Dgat2: colocalizes with, IDA PMID:19049983
- Ptrh2: located in, HDA PMID:18614015; IEA; ISO
- Mrpl40: located in, HDA PMID:18614015; IDA (part of brain) PMID:18775783; ISS; IEA; 1 more
- Rida: is active in, IBA | located in, HDA PMID:18614015; ISS; IEA
- Mrps5: located in, HDA (part of heart) PMID:14651853; HDA (part of liver) PMID:14651853; HDA (part of brain) PMID:14651853; HDA (part of metanephros) PMID:14651853; 4 more
- Gpd1: located in, HDA PMID:18614015
- Idh3a (isocitrate dehydrogenase 3 (NAD+) alpha): is active in, IBA | located in, NAS PMID:14555658; HDA (part of heart) PMID:14651853; HDA (part of liver) PMID:14651853; HDA (part of brain) PMID:14651853; 4 more
- Bckdhb: located in, HDA PMID:18614015; ISS; IEA; ISO
- Chchd1 (coiled-coil-helix-coiled-coil-helix domain containing 1): is active in, IBA | located in, HDA PMID:18614015; ISS; IEA; ISO
- Mtif2: is active in, IBA | located in, HDA (part of liver) PMID:14651853; HDA (part of brain) PMID:14651853; HDA (part of metanephros) PMID:14651853; HDA PMID:18614015; 2 more
- Vamp1: located in, HDA PMID:18614015
- Clpb (ClpB caseinolytic peptidase B): is active in, IBA | located in, HDA PMID:18614015
- Cox18: located in, HDA PMID:18614015
- Abhd6: located in, IDA PMID:20657592
- 2310061I04Rik: located in, HDA PMID:18614015
- Hlcs: located in, HDA (part of liver) PMID:14651853; HDA (part of brain) PMID:14651853; HDA (part of metanephros) PMID:14651853; ISS; 1 more
- Hsp90ab1: located in, HDA (part of heart) PMID:14651853; HDA (part of liver) PMID:14651853; HDA (part of brain) PMID:14651853; HDA (part of metanephros) PMID:14651853

Genes annotated directly: located in, ISO (136):
- Acot3 (acyl-CoA thioesterase 3)
- Acot5 (acyl-CoA thioesterase 5)
- Acot7 (acyl-CoA thioesterase 7)
- Adam28 (a disintegrin and metallopeptidase domain 28)
- Ago2 (argonaute RISC catalytic subunit 2)
- Alkbh3 (alkB homolog 3, alpha-ketoglutarate-dependent dioxygenase)
- Alms1 (ALMS1, centrosome and basal body associated)
- Ammecr1 (AMMECR nuclear protein 1)
- Ankrd37 (ankyrin repeat domain 37)
- App (amyloid beta precursor protein)
- Arid4b (AT-rich interaction domain 4B)
- Atp2b4 (ATPase, Ca++ transporting, plasma membrane 4)
- Atp7b (ATPase, copper transporting, beta polypeptide)
- Bag3 (BCL2-associated athanogene 3)
- Bcl2l2 (BCL2-like 2)
- Bmp6 (bone morphogenetic protein 6)
- Brd8 (bromodomain containing 8)
- Casp14 (caspase 14)
- Cdkn2b (cyclin dependent kinase inhibitor 2B)
- Ckap4 (cytoskeleton-associated protein 4)
- Coa7 (cytochrome c oxidase assembly factor 7)
- Cpne3 (copine III)
- Creb3l4 (cAMP responsive element binding protein 3-like 4)
- Crebzf (CREB/ATF bZIP transcription factor)
- Cuta (cutA divalent cation tolerance homolog)
- Cwc15 (CWC15 spliceosome-associated protein)
- Cyp2d10 (cytochrome P450, family 2, subfamily d, polypeptide 10)
- Cyp2d11 (cytochrome P450, family 2, subfamily d, polypeptide 11)
- Cyp2d12 (cytochrome P450, family 2, subfamily d, polypeptide 12)
- Cyp2d22 (cytochrome P450, family 2, subfamily d, polypeptide 22)
- Cyp2d26 (cytochrome P450, family 2, subfamily d, polypeptide 26)
- Cyp2d34 (cytochrome P450, family 2, subfamily d, polypeptide 34)
- Cyp2d40 (cytochrome P450, family 2, subfamily d, polypeptide 40)
- Cyp2d9 (cytochrome P450, family 2, subfamily d, polypeptide 9)
- Dcaf8 (DDB1 and CUL4 associated factor 8)
- Dcps (decapping enzyme, scavenger)
- Dctpp1 (dCTP pyrophosphatase 1)
- Degs1 (delta 4-desaturase, sphingolipid 1)
- Degs1l (delta 4-desaturase, sphingolipid 1 like)
- Dhrs2 (dehydrogenase/reductase member 2)
- Drd4 (dopamine receptor D4)
- Eif4e2 (eukaryotic translation initiation factor 4E member 2)
- Elk3 (ETS transcription factor ELK3)
- Eny2 (ENY2 transcription and export complex 2 subunit)
- Esr2 (estrogen receptor 2 (beta))
- Fam124b (family with sequence similarity 124, member B)
- Fundc2 (FUN14 domain containing 2)
- Gch1 (GTP cyclohydrolase 1)
- Git1 (GIT ArfGAP 1)
- Gpaa1 (GPI anchor attachment protein 1)
- Gpn1 (GPN-loop GTPase 1)
- Gstp2 (glutathione S-transferase, pi 2)
- Gstp3 (glutathione S-transferase pi 3)
- Gtf3c4 (general transcription factor IIIC, polypeptide 4)
- Haus3 (HAUS augmin-like complex, subunit 3)
- Helb (helicase (DNA) B)
- Hivep1 (human immunodeficiency virus type I enhancer binding protein 1)
- Hmgn5 (high-mobility group nucleosome binding domain 5)
- Hspb6 (heat shock protein family B (small) member 6)
- Hyou1 (hypoxia up-regulated 1)
- Ifit3b (interferon-induced protein with tetratricopeptide repeats 3B)
- Ift140 (intraflagellar transport 140)
- Iqcn (IQ motif containing N)
- Jarid2 (jumonji and AT-rich interaction domain containing 2)
- Katnal1 (katanin p60 subunit A-like 1)
- Kifbp (kinesin family binding protein)
- Klc2 (kinesin light chain 2)
- Lca5 (Leber congenital amaurosis 5 (human))
- Lrrk1 (leucine-rich repeat kinase 1)
- Maff (Maf bZIP transcription factor F)
- Map1lc3b (microtubule-associated protein 1 light chain 3 beta)
- Mb (myoglobin)
- Mpdu1 (mannose-P-dolichol utilization defect 1)
- Mxd1 (MAX dimerization protein 1)
- Mycbp (MYC binding protein)
- Nacc2 (nucleus accumbens associated 2, BEN and BTB (POZ) domain containing)
- Ncbp1 (nuclear cap binding protein subunit 1)
- Ndfip2 (Nedd4 family interacting protein 2)
- Nfkb1 (nuclear factor of kappa light polypeptide gene enhancer in B cells 1, p105)
- Ngdn (neuroguidin, EIF4E binding protein)
- Ngfr (nerve growth factor receptor (TNFR superfamily, member 16))
- Noc3l (NOC3 like DNA replication regulator)
- Nol6 (nucleolar protein family 6 (RNA-associated))
- Nol7 (nucleolar protein 7)
- Oas1c (2'-5' oligoadenylate synthetase 1C)
- Oas1d (2'-5' oligoadenylate synthetase 1D)
- Oas1e (2'-5' oligoadenylate synthetase 1E)
- Oas1f (2'-5' oligoadenylate synthetase 1F)
- Oas1h (2'-5' oligoadenylate synthetase 1H)
- Ogt (O-linked N-acetylglucosamine (GlcNAc) transferase (UDP-N-acetylglucosamine:polypeptide-N-acetylglucosaminyl transferase))
- Oprm1 (opioid receptor, mu 1)
- P4ha1 (procollagen-proline, 2-oxoglutarate 4-dioxygenase (proline 4-hydroxylase), alpha 1 polypeptide)
- Palld (palladin, cytoskeletal associated protein)
- Parg (poly (ADP-ribose) glycohydrolase)
- Parp9 (poly (ADP-ribose) polymerase family, member 9)
- Pcf11 (PCF11 cleavage and polyadenylation factor subunit)
- Pdpn (podoplanin)
- Pfdn4 (prefoldin 4)
- Pinx1 (PIN2/TERF1 interacting, telomerase inhibitor 1)
- Piwil4 (piwi-like RNA-mediated gene silencing 4)
- Polr1g (RNA polymerase I subunit G)
- Pou5f1 (POU domain, class 5, transcription factor 1)
- Ppp1r15a (protein phosphatase 1, regulatory subunit 15A)
- Psma6 (proteasome subunit alpha 6)
- Psmb4 (proteasome (prosome, macropain) subunit, beta type 4)
- Psmb6 (proteasome (prosome, macropain) subunit, beta type 6)
- Rab11fip3 (RAB11 family interacting protein 3 (class II))
- Rab29 (RAB29, member RAS oncogene family)
- Rab40b (Rab40B, member RAS oncogene family)
- Rgs2 (regulator of G-protein signaling 2)
- Rps6ka6 (ribosomal protein S6 kinase A6)
- Sacs (sacsin)
- Sds (serine dehydratase)
- Siah3 (siah E3 ubiquitin protein ligase family member 3)
- Siva1 (SIVA1, apoptosis-inducing factor)
- Slc44a1 (solute carrier family 44, member 1)
- Snca (synuclein, alpha)
- Styxl1 (serine/threonine/tyrosine interacting-like 1)
- Synj2 (synaptojanin 2)
- Tex10 (testis expressed gene 10)
- Tfap2c (transcription factor AP-2, gamma)
- Th (tyrosine hydroxylase)
- Tmem71 (transmembrane protein 71)
- Tmigd1 (transmembrane and immunoglobulin domain containing 1)
- Tmx2 (thioredoxin-related transmembrane protein 2)
- Tnrc18 (trinucleotide repeat containing 18)
- Tppp (tubulin polymerization promoting protein)
- Trim24 (tripartite motif-containing 24)
- Trim32 (tripartite motif-containing 32)
- Usp35 (ubiquitin specific peptidase 35)
- Usp48 (ubiquitin specific peptidase 48)
- Xpc (xeroderma pigmentosum, complementation group C)
- Yap1 (yes-associated protein 1)
- Ykt6 (YKT6 v-SNARE homolog (S. cerevisiae))
- Zbtb6 (zinc finger and BTB domain containing 6)
- Zmiz2 (zinc finger, MIZ-type containing 2)

Genes annotated directly: located in, IEA; ISO (63):
1700123O20Rik, Abcg1, Aim2, Armc12, Atg13, Atg4d, Capn10, Casp2, Ccm2, Ccr7, Ciapin1, Cmc4, Coasy, Dok7, Efemp1, Eral1, Erbb4, Exd2, Fam110b, Fancg, Fen1, Fn3k, Gdap1, Hs1bp3, Ilf3,
Lrrk2, Marchf5, Miga1, Moap1, Mtx3, Napg, Ndufb1, Nrde2, Orai2, Phyhip, Pld5, Plekho1, Ptcd1, Pusl1, Rack1, Rad51, Ripk1, Rnf144b, Rpusd3, S1pr4, Serac1, Slc11a2, Slc30a9, Slc44a2, Slc6a13,
Stap1, Syne2, Synj2bp, Tefm, Timm29, Tmem141, Trak2, Trub2, Ube3b, Uqcc3, Usp15, Xrcc3, Ywhah

Genes annotated directly: is active in, IBA (28):
Coq10a, Cox7b2, Cyb5r3, Cyp1a1, Cyp1a2, Dck, Dok4, Dtymk, Gk5, Higd1b, Higd1c, Htatip2, Ldhc, Letm2, Mcur1, Msto1, Mtfr1l, Mthfd2l, Mthfsl, Pck1, Pnpo, Ppa1, Secisbp2l, Slc25a38, Slc25a53,
Trafd1, Txnrd3, Yjefn3

Genes annotated directly: is active in, ISO (5):
Ddx3x, Ifi27, Ifi27l2a, Ifi27l2b, Traf3ip3

Genes annotated directly: located in, ISO; IEA (6):
- Acsbg2 (acyl-CoA synthetase bubblegum family member 2)
- Calr (calreticulin)
- Fyn (Fyn proto-oncogene, Src family tyrosine kinase)
- Napa (N-ethylmaleimide sensitive fusion protein attachment protein alpha)
- Ntrk1 (neurotrophic tyrosine kinase, receptor, type 1)
- Oprk1 (opioid receptor, kappa 1)

Genes annotated directly: located in, IEA (50):
- Glyatl3 (glycine-N-acyltransferase-like 3)
- Sesn2 (sestrin 2)
- Olfm4 (olfactomedin 4)
- Hcls1 (hematopoietic cell specific Lyn substrate 1)
- Lyrm9 (LYR motif containing 9)
- Dhx32 (DEAH-box helicase 32 (putative))
- Col6a1 (collagen, type VI, alpha 1)
- Pdzd8 (PDZ domain containing 8)
- Grin1 (glutamate receptor, ionotropic, NMDA1 (zeta 1))
- Eif2ak3 (eukaryotic translation initiation factor 2 alpha kinase 3)
- Rbfa (ribosome binding factor A)
- Acbd3 (acyl-Coenzyme A binding domain containing 3)
- Mtus1 (mitochondrial tumor suppressor 1)
- AU015836 (expressed sequence AU015836)
- Dnaja1 (DnaJ heat shock protein family (Hsp40) member A1)
- Sgk1 (serum/glucocorticoid regulated kinase 1)
- Rnasel (ribonuclease L (2', 5'-oligoisoadenylate synthetase-dependent))
- Abl1 (Abl proto-oncogene 1, non-receptor tyrosine kinase)
- Cfh (complement component factor h)
- Fam72a (family with sequence similarity 72, member A)
- Atf4 (activating transcription factor 4)
- Gm55359
- Mapk12 (mitogen-activated protein kinase 12)
- Casp1 (caspase 1)
- Ppp3r2 (protein phosphatase 3, regulatory subunit B, alpha isoform (calcineurin B, type II))
- Pet100 (PET100 homolog)
- Brinp3 (bone morphogenetic protein/retinoic acid inducible neural specific 3)
- Grin2a (glutamate receptor, ionotropic, NMDA2A (epsilon 1))
- Atp2a1 (ATPase, Ca++ transporting, cardiac muscle, fast twitch 1)
- Kcnq2 (potassium voltage-gated channel, subfamily Q, member 2)
- Mir451b (microRNA 451b)
- Gm14137 (predicted gene 14137)
- Arl2bp (ADP-ribosylation factor-like 2 binding protein)
- Agmat (agmatinase)
- Lipf (lipase F, gastric type)
- Shc1 (src homology 2 domain-containing transforming protein C1)
- Kcnq3 (potassium voltage-gated channel, subfamily Q, member 3)
- Abhd18 (abhydrolase domain containing 18)
- Gsta5 (glutathione S-transferase alpha 5)
- Uri1 (URI1, prefoldin-like chaperone)
- Etnppl (ethanolamine phosphate phospholyase)
- Mir451a (microRNA 451a)
- Acsm5 (acyl-CoA synthetase medium-chain family member 5)
- Anxa6 (annexin A6)
- Sult1c2 (sulfotransferase family, cytosolic, 1C, member 2)
- Atp23 (ATP23 metallopeptidase and ATP synthase assembly factor homolog)
- Cck (cholecystokinin)
- Chchd5 (coiled-coil-helix-coiled-coil-helix domain containing 5)
- Rrm1 (ribonucleotide reductase M1)
- BC048507 (cDNA sequence BC048507)

Genes annotated directly: located in, ISS; IEA; ISO (96):
1600014C10Rik, Abce1, Alkbh1, Apex1, Arl16, Arl2, Asb9, Atcay, Atg4b, Atg9a, Bcl2l10, Bok, Casp4, Ccn6, Cfap410, Cfap91, Chpf, Clic5, Coa4, Cox19, Cyrib, Dhtkd1, Dhx30, Dna2, Dynll1,
Ercc6l2, Fate1, Fbxo24, Fhit, Fkbp4, Gckr, Gja1, Golph3, Gstp1, Guk1, Hat1, Hebp2, Hkdc1, Hsp90aa1, Hspa5, Huwe1, Ifih1, Ifit3, Irf3, Kank2, Kansl3, Mbtps1, Mief2, Mmaa, Myoc,
Nod2, Nr3c1, Nr4a1, Nsun2, Nsun3, Nudt1, Oas1a, Pacs2, Pfdn2, Pla2g4f, Plin5, Ppp2r2b, Ppp6c, Prkcd, Psen1, Pus1, Pus10, Pycard, Pycr2, Rad51c, Rala, Ralbp1, Rap1gds1, Rxra, Samd9l,
Selenoo, Sh3bp5, Slc30a7, Slc35f6, Slc39a9, Smad5, Stk11, Stub1, Stx17, Tardbp, Tchp, Thg1l, Tmem8b, Trim27, Trim31, Trim34a, Trim34b, Trim39, Tsc22d1, Uba1, Wdr26

Genes annotated directly: is active in, ISO | located in, ISO (4):
- Igtp (interferon gamma induced GTPase)
- Irgm1 (immunity-related GTPase family M member 1)
- Irgm2 (immunity-related GTPase family M member 2)
- Lig3 (ligase III, DNA, ATP-dependent)

Genes annotated directly: is active in, IBA | located in, ISO (5):
Arglu1, Akr1b8, Kyat1, Atg5lrt, Eci3

Genes annotated directly: colocalizes with, IEA; ISO (4):
- Cend1 (cell cycle exit and neuronal differentiation 1)
- Gabarapl1 (GABA type A receptor associated protein like 1)
- Nbr1 (NBR1, autophagy cargo receptor)
- Vps35 (VPS35 retromer complex component)

Genes annotated directly: is active in, IBA | located in, ISS; IEA; ISO (18):
- 2310057M21Rik (RIKEN cDNA 2310057M21 gene)
- Antkmt (adenine nucleotide translocase lysine methyltransferase)
- Atpsckmt (ATP synthase C subunit lysine N-methyltransferase)
- Casp8ap2 (caspase 8 associated protein 2)
- Cmc2 (C-X9-C motif containing 2)
- G0s2 (G0/G1 switch gene 2)
- Hap1 (huntingtin-associated protein 1)
- Hrk (harakiri, BCL2 interacting protein (contains only BH3 domain))
- Malsu1 (mitochondrial assembly of ribosomal large subunit 1)
- Mmadhc (methylmalonic aciduria (cobalamin deficiency) cblD type, with homocystinuria)
- Mtrfr (mitochondrial translation release factor in rescue)
- Noct (nocturnin)
- Pdf (peptide deformylase (mitochondrial))
- Pet117 (PET117 homolog)
- Rsad2 (radical S-adenosyl methionine domain containing 2)
- Trak1 (trafficking protein, kinesin binding 1)
- Tspoap1 (TSPO associated protein 1)
- Tyms (thymidylate synthase)

Genes annotated directly: located in, ISS; IEA (4):
- Adss2 (adenylosuccinate synthase 2)
- Fads1 (fatty acid desaturase 1)
- Gm58496 (predicted gene, 58496)
- Ltap1 (lipid transport auxiliary protein 1)

Genes annotated directly: is active in, IBA | located in, IEA; ISO (10):
1700066M21Rik Gramd4 Heatr1 Bri3bp Tmem126b Ngrn Xaf1 Rab38 Pgam5 Maip1

Shown not to apply (7):
- Dctpp1 : located in, IDA PMID:19220460
- Cpt1c : located in, IDA PMID:18192268
- Msrb3 : located in, IDA PMID:15249228
- Naxd : located in, IDA PMID:24611804
- Sgpp1 (sphingosine-1-phosphate phosphatase 1): located in, IDA PMID:12235122
- Pif1 : located in, IMP PMID:23275553
- Azin2 : located in, IDA PMID:19449338

Complexes and other annotated entities (5):
- Mitochondrial isocitrate dehydrogenase complex (NAD+): located in, NAS PMID:14555658
- Mitochondrial NIAUFX iron-sulfur cluster assembly complex: located in, NAS PMID:27519411
- Mitochondrial respiratory chain complex I: located in, IEA
- Mitochondrial respiratory chain complex III: located in, IEA
- Ribonucleoside-diphosphate reductase RR1 complex, RRM2B variant: located in, IEA

Further genes annotated to more specific terms (187):
Vrk2, Kcnk9, Lpin1, Hsd3b6, Mpc1l, Mcm8, Fndc1, Spire1, Ikbke, Tomm20l, Pigbos1, Csde1, Bcl2a1a, Slc3a1, Nat8f1, Cabs1, Abcg2, Dmpk, Kcnk16, Miso1, Calm1, Cyp2e1, Plcd1, Acot11, Abcg3,
Tug1, Gtpbp6, mt-Rnr1, Ambp, Ccdc127, Herc2, Sting1, Trabd, Rnaset2b, Mpg, Fkbp10, Slc6a6, Muc20, Dmd, Brca1, Sox10, Tmx1, Slc1a3, Ggnbp1, Kif28, Mocs1, Rnf185, Ntrk3, Nrp1, Ccar2,
Alpl, Ubiad1, Canx, Flad1, Ugt2b5, Bltp2, Spart, Fgr, Uqcc4, Vat1, Pi4kb, Fbxl4, Cyp2b10, Mgst3, Lrrc59, Tmem256, Slc8a3, Srgap2, Adap2, Mapk8ip1, Mapkap1, Mt3, Smim30, Angel1, Creb1,
Ugt1a6a, Sh3glb1, Tmem242, Ogdhl, Top3a, Mtnap1, Lyn, Atf2, Lgals3, Abca12, Haao, Cdc25c, Tspo2, Pln, Dmac1, Calm2, 4930550C14Rik, Tmem14a, Rhbdd1, Bltp1, Grk2, Slc29a3, Slc41a3, Pin4, Slc9b2,
Bcl2a1d, Ptpn1, Rnaset2a, Cebpzos, Tmco1, Flvcr2, Slc22a14, Slc22a3, Fzd9, Agpat4, Slc25a18, Stat3, Asl, Ccnb1, Trmt5, Cyp2u1, mt-Rnr2, Bdnf, Misfa, Cfl1, Bnip1, Snn, Ubc, Hsd3b9, Ufl1,
Nelfb, Cisd2, Calm3, Gpr35, Nrgn, Tmem177, Nampt, Prnp, Cep89, Pld6, Gsdma3, Hsd3b3, Pla2g4c, Pebp1, Pafah2, Stard13, Rnf5, Pyroxd2, Mlxip, Ngb, Reep1, Etfbkmt, Pabpc5, Stmp1, Bik,
Hykk, Gabbr1, Trim14, Mettl4, Miga2, Rps3, Vps13c, Epha4, Znfx1, Plec, Hsd3b2, Ywhag, Slc27a1, Ugt2b37, Polq, Gm58354, Fundc1, Gper1, Angel2, Slmap, Stard7, Pla2g4b, Ccs, Acsl3, Pgrmc1,
Primpol, Abca8b, Atxn3, Dao, Smim20, Pgk1, Trmt10b, Gsdmd, Mtor, Anxa1, Slc30a2, Elk1
